Organism: Homo sapiens
Source: Enrichr library Rummagene signatures
Set type: gene sets mined from supplementary tables of open-access papers
Resource: https://rummagene.com/

Labelled up (18):
GDF5, GRB10, SCAP, CELSR2, SDC4, GBA1, MYH9, EPHA2, MAP1B, CD24, SLC27A1, ARID1B, MAP4K4, GDNF, FN1, ABCA2, IRS1, BMPR1A

Gene set: PMC9538974-JCB 202111137 TableS3.xlsx-AD16 EX527 Up Genes GO BP-Unnamed 51
Study: PMC9538974
